GO term: axial mesoderm development
Species: Xenopus laevis
Database: Gene Ontology annotations
Description: The process whose specific outcome is the progression of the axial mesoderm over time, from its formation to the mature structure. The axial mesoderm includes the prechordal mesoderm and the chordamesoderm. It gives rise to the prechordal plate and to the notochord.
Identifier: GO:0048318
Parent terms: is a mesoderm development
Child terms with annotated genes: axial mesoderm morphogenesis (2)
Aspect: biological process
Evidence codes: IMP mutant phenotype

Genes annotated directly (1):
- nodal1.L (nodal homolog 1 L homeolog): acts upstream of or within, IMP PMID:16959238

Further genes annotated to more specific terms (1):
nodal2.L
